histone H4R3 demethylase activity
Mus musculus, Gene Ontology annotations

Catalysis of the removal of the methyl group from a modified arginine residue at position 3 of the histone H4 protein. This is a dioxygenase reaction that is dependent on Fe(II) and 2-oxoglutarate.

Identifier: GO:0033749
Synonyms: histone demethylase activity (H4-R3 specific); histone H4-methyl-arginine-3 demethylase activity; histone H4R3me demethylase activity
Parent terms: is a 2-oxoglutarate-dependent dioxygenase activity; is a histone H4 demethylase activity
Aspect: molecular function
Evidence codes: IBA biological aspect of ancestor; IEA electronic annotation; ISO sequence orthology; ISS sequence or structural similarity

Genes annotated directly (1):
- Jmjd6 (jumonji domain containing 6): enables, ISS; IBA; IEA; ISO
